Organism: Mus musculus
Source: CellMarker 2.0
Tissue: Connective tissue
Condition: normal

Marker genes (2):
- Osr1 (odd-skipped related transcription factor 1): experiment (PMID 34158501)
- Scx (scleraxis scleraxis bHLH transcription factor): experiment (PMID 34158501)

Cell type: Fibroblast, Connective tissue
Cell Ontology: CL:0000057
Papers: Unexpected contribution of fibroblasts to muscle lineage as a mechanism for limb muscle patterning. Nature communications 2021 (PMID 34158501)
